Organism: Homo sapiens
Source: Rat Genome Database disease ontology annotations
Further genes annotated only to more specific terms: 464
Evidence codes: EXP inferred from experiment

Genes annotated directly (3):
- TOLLIP (toll interacting protein): EXP from CTD PMID:39009092
- TSLP (thymic stromal lymphopoietin): EXP from CTD PMID:33836808
- MUC5B (mucin 5B, oligomeric mucus/gel-forming): EXP from CTD PMID:39009092

Disease: Respiratory Signs and Symptoms
Respiratory system manifestations of diseases of the respiratory tract or of other organs.
Identifier: DOID:9000575
Parent terms: is a Signs and Symptoms
Child terms with annotated genes: Sneezing (2); Dyspnea (34); Hypercapnia (8); Hypoxia (94); Respiratory Sounds (36); Pulmonary Hemorrhage (4); Hypoventilation (18); Hemoptysis (1); Apnea (225); Hyperventilation (9); Cough (34); Hyperoxia (70); Hoarseness (3); Tachypnea (26)
